Organism: Homo sapiens
Source: Human Phenotype Ontology gene annotations

Genes with this phenotype in their diseases (1):
- DIO1 (iodothyronine deiodinase 1): thyroid hormone metabolism, abnormal, 2 (OMIM:619855, 8/8)

Phenotype: Elevated circulating rT3/T3 ratio
An abnormally increased ratio of the concentrations of reverse T3 to T3 in the blood circulation.
Identifier: HP:0034289
Parent terms: is a Abnormal circulating thyroid hormone concentration
